PMC3102637-1471-2105-12-99-S2.XLSX-11 Sigpathways In AA P 0 001-Unnamed 58 TEAD1
Homo sapiens, Enrichr library Rummagene transcription factors

Study: PMC3102637
Set type: gene sets mined from supplementary tables of open-access papers
Resource: https://rummagene.com/

Genes (11):
TCF7L2, RAP1BL, HTR2A, RAP1B, PRKG1, GSK3B, PLA2G3, MYLK, PRKCG, DRD2, MYL11
